Organism: Homo sapiens
Source: miEAA, miRBase Seed family mature

microRNAs (3):
hsa-miR-519a-3p, hsa-miR-519b-3p, hsa-miR-519c-3p

microRNA set: AAGUGCA
